Gene list: NCI-H1838
Species: Homo sapiens
Database: Harmonizome dataset Klijn et al., Nat. Biotechnol., 2015 Cell Line Gene Expression Profiles
Description: disease: adenocarcinoma; non-small cell lung cancer (Cell Line Ontology, CLO_0008023)
Set type: cell line
Association: gene-cell line associations by differential expression of gene across cell lines
Measurement: gene expression by RNA-seq

High expression (832):
ZDHHC4, FLJ41757, SH3RF1, KLHL2, NDUFC1, SPRED2, INTS15, TMA16, OCIAD1, MSMO1, LOC100506411, KLHL5, NAA15, FNIP2, TMEM192, PCNX4, SETD7, NEK1, ADORA2B, ELMOD2, MT-TS1, EIF2AK1, TXNDC17, ACO1, OSBPL3,
CDC42EP3, TTLL11, SNX13, CALM2, FAM220A, C4orf46, AASDH, DHRS7, HACD3, OSMR, IDS, ZSWIM7, ATL2, SMARCA5, SNAPC1, ARPIN, WIPI2, NAF1, VEGFA, RAB33B, ACIN1, CBR4, POLR1F, RAC1, TMEM106B,
LPCAT1, RNF216, ELF2, CCDC126, PTPDC1, PSMG3-AS1, KLHL7, AKAP10, SEC61G, MMUT, TNFSF12, INTS1, TBC1D9, EPN2, PRCP, UQCC1, PPID, PGBD1, FLII, LOC100507002, TOP1, PRECSIT, USP42, TPD52L2, SCOC,
WDR89, EXOC1, CHRNB1, APLP2, ERLEC1, MCFD2, TMEM144, UBASH3B, MAP2K4, SGCE, ATG2A, LLGL1, TVP23C-CDRT4, SMCR8, ACAT1, RTL8A, LMO7, GALNT6, SPTB, ABHD17C, CDRT4, GET4, CTNS, NPC1, DNAAF19,
JCAD, KDM4D, ARSD, AMIGO1, ANKRD53, LAMB3, NCOR1, LGALSL, B4GALNT3, TVP23B, UMAD1, FUCA1, MT-CO2, EGFR, SRP72, ETV1, POLR2B, GLOD4, DAGLB, SLC9D1, PROS1, NRIP1, TVP23C, USP25, MGARP,
TMEM11, RPA3, PDGFC, KIAA0586, CUL5, LAMP1, H1-0, RAPGEF2, ELFN2, PELP1, VPS54, ALKBH8, MSANTD4, RBM23, BBS10, SERTAD2, ARFIP1, CEP135, HMGB3, ACTR10, TNRC18, MAD1L1, SLC5A10, FOXK1, CAMTA2,
SPAG1, CEP250, RBAK, ATG14, DDAH1, SPMIP4, MNAT1, CYB5D2, LAMC2, SLC35F2, TMED5, SHMT1, MPRIP, COX19, PPM1B, SLC30A9, CLCN3, NFXL1, IL15, FLCN, PPP2R5E, CDIN1, SEMA4B, TMEM184A, CCZ1,
AAK1, SMAD3, INTS14, NDEL1, SGCB, AP2B1, DEMA1, NOCT, BKGD, ANKRD13C-DT, METTL3, TRIP4, SDHAP3, GPR75-ASB3, ASB3, LYG2, RPH3AL, SUCO, PSMG3, NIPSNAP2, LACTB2, GNA12, ZBTB4, SEMA4F, UBR1,
NPTN, RDH11, NF2, XRRA1, MRM2, UBB, DHRS7B, COASY, ADAP2, TLCD4, ARHGAP44, LOC286190, PPP4R3B, TMCC3, LTBP3, EIF2AK4, SACK1G, SMIM19, ALCAM, BRAT1, CWF19L2, ARHGEF26, FAM20A, QSOX1, GMPR2,
TGFA, ATPAF2, SCAMP2, ZFP41, SLC4A1AP, IQGAP3, TJP1, ZNF451, EXOC5, NT5M, FLJ23867, PGM2L1, USP38, PRPSAP2, ARL13B, ALKBH5, DVL2, BCL10, MIF4GD, OAT, GALM, NUP42, KAT6A, LDLR, APMAP,
WFDC3, DUSP12, USP40, NBR1, NXN, MED9, ASPH, EIF3B, UBL7, AXIN1, TTC9, LEPROT, SP4, SUN1, DEPDC1B, HPF1, ADGRA3, C3orf52, SNX15, CSGALNACT2, USP46, NGRN, MAP4K5, NGDN, KDELR2,
LARP6, SRP68, CHST15, SMPDL3B, ZNF165, WBP2, FBXO34, MAP3K9, CUL7, GPR161, STPG4, CLGN, MYO9A, CRABP2, LAMA5, SPECC1, FLVCR1-DT, PAWR, SLC39A1, MIOS, FRYL, RMC1, MIER2, TLCD4-RWDD3, CATSPER1,
ZSCAN12, MALSU1, ICA1, NDUFS2, IRS1, SVIL, RGL1, ARF2P, CD2AP, NOAZFP, SORT1, SNRNP27, GFPT1, SPA17, LRRC75A, CRPPA, DRG2, TIMM9, TOMM7, MAP4K3, SANBR, TDRKH, UXS1, SNX8, CIB2,
VPS11, ABR, CLK3, PEMT, METTL25B, LOC728613, STK35, PEG10, CRTC2, MT-CO1, PCGF1, TRIM2, NR3C2, CGN, FIP1L1, ZNF114, AHR, NPEPPS, LRP5, STX4, NAPSA, MIR3682, ACOT1, LINC00674, CLDN12,
COA5, TNFSF12-TNFSF13, ENTPD3, MRPL9, TUBG2, AJUBA, CYB5A, CYTH3, TMEM182, WNT3, CLVS1, MID1, GPSM2, MAP2K1, CCDC90B, RORA, ERBIN, KANSL1-AS1, MPI, SARS1, TPX2, SPTBN1, SNAPC5, GJD3, CYP1A1,
MBIP, NR4A2, RASAL2, CEP126, C1GALT1, DCTN2, EGF, TMEM165, IL23A, TIPARP, PDE8A, LZTS3, GEM, TOP2A, SIX4, TNFRSF18, MAFK, BECN1, FLOT1, EXPH5, SCML1, DNAAF5, PTPRE, PMS2, ALG10B,
SLC2A1, PDCL3P4, BCL2L1, AP3D1, HRH1, ADGRG6, ATP6V1H, AASDHPPT, STRIP2, FNTA, DGUOK, TNFRSF21, SGPP2, NT5E, CRYBG3, HSD3B7, CAPN2, PITPNM3, TTC19, RNPEP, CDS2, FDPS, ASXL1, CNKSR3, GDPGP1,
KLF6, MT-TV, FAM3C, COPA, BUD13, RUSC1-AS1, TMEM25, SC5D, POLK, PALS2, SUMF2, VRK2, ANTXR2, GLIPR1L1, CCDC149, PARP2, DECR2, DDRGK1, IFT57, PICALM, DNAH11, NRSN2, ZSCAN12P1, TOX4, PTPN9,
PAK6, RILP, PARP4, CLOCK, EEF1A2, HIF1A, DNAH5, PLD6, PEX13, ELAC2, FHIP1A, AP5Z1, HYOU1, FYCO1, ASH1L, BTBD8, ZNF514, NOA1, EDEM2, APH1A, TMEM126B, PPAT, MAPK1IP1L, TBX21, ACOT2,
PPP1R12A, DNTTIP1, MT-ATP8, INPP4A, ACP6, TRMT5, NRP1, BRCA2, DNAH2, RIMOC1, GON4L, GATB, SH3KBP1, ITCH, TOMM40L, LOC100128908, C2CD3, ADAM15, GNS, EXD2, KLHL12, TOB2P1, KBTBD3, YY1AP1, PPWD1,
PIP5K1A, ZNF185, SMIM14, GOLM2, CABLES2, PRDX5, SNX16, GOT1, GNAL, LINC01816, EYS, LTA4H, SAV1, LOC100049716, HIF1A-AS2, NCOA6, RAD51L3-RFFL, ANXA2P2, MIEF2, PRPF3, SPECC1L, REEP6, SMYD4, FBXO28, ITPKA,
NPAT, MET, FCER1G, RNASEK-C17orf49, WIPF2, RFFL, PRKCH, STXBP3, LOC728730, PEX19, SMG6, RAB38, WDHD1, METTL1, AFTPH, COMMD1, TBC1D8, ANAPC4, USP22, GPATCH8, C1orf116, RNF167, SNORD49B, CIB1, PITRM1,
PALLD, HSPA13, JMJD6, MT-TN, MT-TK, TUT1, NR1D1, MERTK, SRR, RNASEK, SEMA3A, GUF1, SDCBP2-AS1, LIMK1, ADPRHL1, MAP2K3, EFL1, NAXE, SNX27, CTSC, SYNRG, C17orf100, MED31, RUSF1, LRRC20,
SOCS3, ALOXE3, NTN1, MMP11, IFITM2, OAZ3, EFNA4, GRID2IP, EXOC6B, IKBKB, C14orf119, ATP11A, EPHA10, CATSPERZ, CPLANE1, SCO1, SUPT3H, TMEM33, HERPUD2, YAP1, PAPOLG, VPS50, GOLGA6L5P, TTC9C, ZNF680,
PLEKHM1, RPTOR, SNX10, DLK2, RTF1, CD109, FLNC, DDIAS, SLC12A6, MGST2, RPS6KA2, PREPL, DUSP14, TMEM184C, LAMP3, SAMD4A, OPRL1, FAM161A, ITGA2, CKS1B, DYNLRB1, GPAT4, CHRAC1, STX16, SEC23A,
CA13, ZMYND11, GEMIN6, TP53, TAF13, EIF2AK3, PTGR2, KCNMB4, PRMT2IP, TMEM167B, SGPP1, TRPC4AP, LPP, RAB11FIP5, COMMD4, MAN2A2, FN3K, MMD, AKAP13, PBXIP1, ADAM8, ZFYVE28, SENP2, LNX1, SCYL1,
TMOD2, SEPSECS, PAFAH2, PRKAR1A, PMF1, PER1, HDGFL3, BCL3, YTHDF1, ZNF267, TSLIG2, CASC3, NIT1, SCNN1A, ZNF830, ARPIN-AP3S2, ZFAND2A, LRIF1, TES, HSF1, TOM1L1, ING1, SGMS2, PI4KB, GFM2,
OSBPL2, ETAA1, CD79A, MAPK7, PLAU, BAHD1, ARIH1, SEC14L1, ARHGEF12, YIPF3, ELOVL7, MED1, B4GALT3, CRK, TEP1, RBPJ, COPS3, REPS2, PPME1, LOC100129484, GNB5, HEATR5B, MTMR3, MYBL1, SOX4,
PPP4R1L, HEXA, MRPS5, GLCCI1, STS, SNPH, IGDCC4, CXCL16, GLS, PMF1-BGLAP, ARHGAP42, PIP4K2C, ZNF286A, SPOP, PRSS8, ZNF252P, HROB, HEATR6, ARAP2, TOM1L2, SMARCAL1, ZSCAN2, PTK2, MSTO2P, CD47,
POGLUT3, SAT2, CFL2, DPF2, MCAM, MYLK, C2orf15, METTL27, KTN1, TARS2, WDR45B, NMT1, ARID4A, RETREG3, CEBPZ, HAUS2, PIGV, PITRM1-AS1, TTC23, EHBP1L1, DLGAP5, FEZ2, DNAAF4-CCPG1, ROPN1L, DCUN1D4,
IGF1R, FAXC, VEZT, MTX1, LOC100506476, H2BC15, SLC24A1, MYO1C, TMEM102, TMEM109, RAD1, AMACR, DYSF, SLC37A2, ZNF646, MYO7A, ZSCAN9, SMURF2, ZBTB10, GPX4, SNHG33, RNF111, RNF216P1, RPIA, DGKD,
TCN2, ZMYND12, TAF4, VPS72, UGP2, FOSL2, THAP10, TBC1D19, DNAJC6, MPP1, FLJ22184, KANSL1, CCPG1, DHCR7, HHAT, ANKRD42, MSTO1, TNK1, DAP, TESMIN, CASD1, PLEKHA5, MKRN2OS, POGK, SF3B2,
NPC2, RUNDC1, BMF, SBNO2, OSBP, HPS3, RWDD3, MTRNR2L2, MT-ND6, BLVRA, TRNP1, USP32, OCRL, MRGBP, PIGL, TIMM22, KIAA0753, FAM169A, UBE2Q2, NEO1, C10orf55, GNAI3, AMDHD1, NR1I3, POLB,
OTX1, TGFB2, ZNF815P, THOC5, SMCO4, CEP57, SRP54

Low expression (742):
SAP30, TTC17, HMGB2, API5, FBXO8, TSLIG1, DDX31, DDX49, TMEM64, CCNT2-AS1, CCNT2, MMADHC, R3HDM1, KDM5A, ZCRB1, LOC100289092, FBXW9, YAF2, RAB3GAP1, PCOTH, PPHLN1, DELE1, NHP2, MELK, BIVM,
URM1, SNORD59B, KBTBD8, KAT6B, RBM3, TMEM183A, C12orf75, AP3M1, C18ORF21, IFT74, SNHG9, LINC03124, ORC4, SCAF11, MIR4751, CHCHD1, ALKBH3, MAZ, ZNF346, SLC35H1, EPC2, PUS7L, ZNF24, TMEM234, ADI1,
LEO1, MIR106B, TMEM222, ACMSD, SEC24C, PSMG1, SLC38A1, GDAP1, DYRK1B, DARS1, MMP19, PEBP1, SPOPL, ARID2, PET100, GPR137B, MBD5, EIF3I, DPH2, UBXN4, PSMC1, SYNE3, MCM6, TMEM80, APOM,
TMEM164, TREX1, MYBPC3, NIFK, RPL36A, ATE1OSP, GJA9-MYCBP, UNC13A, GALNT7, PACRGL, RNASEH1, DCTN5, PRELID1, DMAP1, FGF18, DHFR, MAT2A, MYCBP, STRBP, SLC35A4, SUCLG1, COQ4, ELP2, GCSH, POGLUT2,
MSS51, USE1, VDAC2, LOC283693, LOC220729, ZNF580, SH2B1, TMEM198B, RBM45, MSX1, LIMS1, IFI35, LOC100129104, SIMC1, KPNA6, VASH2, CZIB, TRAPPC8, ATP5PF, TXLNA, SMARCD1, RBBP4, KBTBD4, KCMF1, RDH5,
DNAH1, PHGDH, DPM2, GNL3L, SYNC, NABP2, NIFK-AS1, NAA60, AKR1A1, TRMU, KIAA1143, RANBP10, IGFALS, IQCK, HAPSTR1, GRPEL2, RABEP2, TMA7, PURA, SNORD12B, YJEFN3, PITHD1, CTU1, ACSBG2, MRPL35,
VIPAS39, TSSK3, CDC23, TMEM150C, ATP6V0A2, FTX, CSAD, DICER1, RPL35, SERHL2, GMEB1, UQCRFS1, NFYC-AS1, DND1, MXD3, EIF3K, CAMK2G, QTMAN, ALG13, MYSM1, B9D2, ZNF41, RRM2, TLR9, RPP38-DT,
CAND2, PRPF38A, GNRHR2, CTSW, LOC100505564, MTRF1L, ARRDC1-AS1, MFAP3, ATF5, HSPB6, IKZF4, DNAJC15, PPP3CB, LOC286437, PRKAG1, LCT, CEP41, SNU13, RPS7, SRSF10, DNLZ, NPL, GLE1, PRMT7, ARL6IP4,
SAR1A, ZNF782, MYBL2, LOC100335030, HDIP1, MRRF, LINC00852, POMT2, SHPRH, SNORA7A, CIAPIN1, SKP1P2, UBE2V1, NOL10, WHR1, HDAC1, NTPCR, DDX3X, PA2G4, ACOT9, ARPC4-TTLL3, RCC2, CENPT, ZNF200, GHRLOS,
VASH1, RNF138, PSME3IP1, TAGLN, GRIK1, GLB1L, AKT1S1, SLC39A5, EDRF1, LOC644961, TMEM86B, USP54, DPCD, SP1, REEP1, TOE1, PRR22, PSAT1, ERI3, LSM11, TPSG1, C1orf159, YY1, RNY5, APEX2,
ATF7, ANAPC2, ADM5, SERINC4, ZFAT, RPS15AP10, SLIRP, SLIRP-OT1, ALKBH6, AASS, TCF25, EBNA1BP2, OGA, ATP5MC3, TP53RK, GON7, DIP2B, RNF114, NDUFB10, TRA2B, NKD1, EIF4E2, AKAP8, DOK3, NACA,
DNAJC9-AS1, DNAJC24, NPM1, UPK3BL1, ZNF397, FAM171B, PMPCA, PLCL2, LAS1L, SHQ1, MIR1229, DUSP2, ZRANB3, RMND5A, MED7, MIR4754, EARS2, RASA3, TTF1, ZNF271P, AGPAT1, BFAR, NUTM2A-AS1, BORCS8-MEF2B, ZNF354B,
ZFAT-AS1, TMPPE, C2, ETF1, ZNF444, ING4, GPD1, INO80C, POLE3, ACVR2A, RBM27, MECR, ANKS3, SNHG4, ZNF282, NONO, POLR2J2, PPIH, DDX1, SCRN3, COX6B1, MTG1, GGN, PABPC4, FBXO46,
AMMECR1L, BEND7, FAM229A, CD27-AS1, SRSF6, CACNA1I, ZNF789, CSNK1G3, CCDC106, PTRHD1, TXNL4B, ZNF576, LYRM7, AFG3L1P, SEC14L1P1, HSPD1, PEDS1-UBE2V1, FTL, FAM168B, VAMP1, ADAM22, NDUFB3, HEMK2, VTA1, SDHB,
RPP30, RSRP1, TMEM160, BACH1, MCAT, CHML, PAX6, BFSP2, TIMM8A, GLI4, UBE2M, QTRT1, NUTF2, NDST2, PLCB4, PUM3, EGFL8, LOC143188, ZBED8, LRRC74BNL, METTL9, JAGN1, ATAD2B, DNAJB6, STT3B,
SLX9, MYG1, SEPTIN3, LOC100130856, MON1B, NIPSNAP3A, RAB24, ATP5MC2, PPP5D1P, PIK3C3, ST3GAL1, MIR761, TRAPPC5, TPGS2, TRIB2, SLC25A25-AS1, PTPN4, SMAP2, NDUFS3, SPDL1, LOC100287329, KCNIP4, ELP4, MGAT5, BRWD1,
COA7, NPIPB11, ARV1, ABCF2, MED26, PODNL1, UBE2D2, ATP5PO, HNRNPAB, SH3GLB2, GFOD1, PKD1L3, TAF11, CDC37L1, FABP3, ZNF787, TIAM2, TIGD6, NCDN, CD27, LY6G5B, HARS1, TET2, LOC100506562, LOC100652999,
AMH, ZNF33B, SLC13A3, ANP32B, ZBTB26, DNAJC25, AMER1, GFOD2, CCT8, TXN, GABPA, SNHG19, RPS23, LOC100131691, PWWP2A, TRMT61A, ZNF771, METTL5, ALDH16A1, ZCCHC10, HMGN1, SCRN2, GSTP1, STX18, TMEM201,
NFATC2IP, LOC100506518, ZNF263, KNOP1, SLC7A6OS, IMP4, PPIL6, MOB3B, NDUFA2, MTHFSD, CD44, BAK1, CUL1, GALNT1, ZC3H8, SETD4, ZNF565, MSLN, INIP, GGH, MTF1, NFYC, NKAIN1, JAM3, LSM14A,
SERHL, HSPE1-MOB4, SAMM50, PTGES3, NOM1, SRSF1, MORF4L2, WDR55, PDF, ACTRT3, LOC439994, PCDHGA10, EIF3M, LOC401320, MEF2B, SPC25, SOX9, LOC100507460, IRAK4, SYCE1L, COX7B, ELP1, GTF3C4, XPNPEP3, LINC01089,
CLTA, MACROD2, TBC1D1, PDCD2, FAM156A, MARS2, CFAP57, BMPR1A, LOC732360, BMERB1, MYEF2, NOL12, CENPP, ANKRD52, AGAP5, PRPF31, COX4I1, RCL1, TRIM9, EIF2B1, PCDHGB4, SLC30A1, FNBP4, LRTM3, UBA52,
RPS15A, ZNF764, SURF2, COQ7, SRRM5, XPO6, AUTS2, CFAP157, EMC8, ATP5F1B, SLFNL1, FIZ1, PCDHGA4, ULK4, IBA57, TDG, DCTN3, WARS2, SRA1, SBF2-AS1, SPRN, TIMM10B, REP15, PIN1, MPIG6B,
ZNF584, ZNF768, SLC38A2, LOC148413, USP7, C2orf76, CACHD1, STXBP5L, PCDHGA2, HACL2, DAB2, MRPS18C, SLC39A6, SYNGAP1, TMEM151A, PCDHGA8, PCDHGA7, BMS1P4, LOC100507557, MKNK1, PCDHGA3, PKD2L2, MTOR, PCDHGB5, BRD10,
MYLK3, MTCH2, CD160, FAM32A, XRCC1, KDM4A-AS1, MZF1, DNASE1L2, DDI2, MRPS25, PCDHGC3, SUFU, STMP1, BRICD5, RPL6, SLC25A53, PCDHGA12, TARBP2, SLC26A5, SGSM3, IFI27L1, RDH14, PCDHGA11, NICN1, TBP,
TIMM23, NF1, RIOK2, ATP5MK, SP3, UTP11, PCDHGC5, ACP4, FARP2, KIAA0232, SNORD59A, PCDHGB7, CDCA4, PCDHGC4, LOC643072, PCDHGA9, IMMP1L, SLC49A3, FBXO43, NFKBIB, FAM184B, PCDHGB1, OGT, GNE, S100A1,
LOC100129215, TAF1, RIC1, GAPDHS, GNL2, DGLUCY, SERPINE2, APBB3, MLLT10, NUDT4, CARD9, IPPK, ZNF212, CYB5B, ABHD17B, RPS6, EIF2B3, PCDHGA1, PBLD, ZNF703, TMEM161B, STOML2, CBX5, ZBTB12, AURKAP1,
SMG1P3, CNOT9, DHX34, PCDHGB3, WIZ, PCDHGA5, SET, TP53TG5, CD2BP2, CA9, SNORD43, PEF1, ANXA7, NR1H3, AGO3, DCTPP1, KDM4C, PLEKHA8P1, UXT-AS1, MPHOSPH6, ZNF589, GATD1, LOC256880, MIR4721, EIF2S2,
CCDC138, HSPE1, PRDM15, SDHAF1, AP4B1, NUDT2, NAPA-AS1, YBX1, SNORA55, NANOS1, APOL4, ACSBG1, SLC19A1, HAT1, CORO7-PAM16, TRIM41, PCDHGA6, SLC7A6, UTP15, ZC3H12B, GMPS, PCDHGB2, SLC25A17, RPS24, MORF4L2-AS1,
ATP5MC1, CERS5, YWHAQ, SPAG8, PAM16, HSD17B10, DYDC2, MIR186, SNAPC3, LINC01278, SMPD3, CCDC73, SNHG17, CLINT1, CEMP1, UBE2V2, CYBA, GAS6, WDR13, NLGN3, SNORD38B, PLOD2, PPIP5K2, NDUFA8, LOC100506544,
ZNF417, RBMX, DXO, AKT2, TUBA1B, ELK1, C21orf58, SNORA63, ACP1, B3GAT3, BIVM-ERCC5, CDC25A, PROSER3, SPAG17, MIR1181, FAM13B, RARS2
